GO term: negative regulation of membrane protein ectodomain proteolysis
Species: Canis lupus familiaris
Database: Gene Ontology annotations
Description: Any process that stops, prevents, or reduces the frequency, rate or extent of membrane protein ectodomain proteolysis.
Identifier: GO:0051045
Synonyms: down regulation of membrane protein ectodomain proteolysis; down-regulation of membrane protein ectodomain proteolysis; downregulation of membrane protein ectodomain proteolysis
Parent terms: is a negative regulation of protein catabolic process; is a negative regulation of proteolysis; is a regulation of membrane protein ectodomain proteolysis
Regulates: negatively regulates membrane protein ectodomain proteolysis
Aspect: biological process
Evidence codes: IBA biological aspect of ancestor; IEA electronic annotation; ISS sequence or structural similarity

Genes annotated directly (3):
- IL10 (interleukin 10): involved in, ISS
- PTPN3 (protein tyrosine phosphatase non-receptor type 3): involved in, IEA
- TIMP4 (TIMP metallopeptidase inhibitor 4): involved in, IEA

Genes annotated directly: involved in, IBA; IEA (4):
- TIMP3 (TIMP metallopeptidase inhibitor 3)
- LOC102154527 (metalloproteinase inhibitor 1-like)
- TIMP2 (TIMP metallopeptidase inhibitor 2)
- TIMP1 (TIMP metallopeptidase inhibitor 1)
